# positive regulation of presynaptic membrane organization

Organism: Gallus gallus
Source: Gene Ontology annotations
Aspect: biological process
Evidence codes: IEA electronic annotation

Any process that activates or increases the frequency, rate or extent of presynaptic membrane organization.

Genes annotated directly (1):
- LRP4 (LDL receptor related protein 4): involved in, IEA

Identifier: GO:1901631
Synonyms: positive regulation of pre-synaptic membrane organization; positive regulation of presynaptic membrane organisation; up regulation of presynaptic membrane organisation; up regulation of presynaptic membrane organization; up-regulation of presynaptic membrane organisation; up-regulation of presynaptic membrane organization
Parent terms: is a positive regulation of cellular component organization; is a regulation of presynaptic membrane organization
Regulates: positively regulates presynaptic membrane organization
